GO term: cellular detoxification of hydrogen peroxide
Species: Candida dubliniensis CD36
Database: Gene Ontology annotations
Description: Any process that reduces or removes the toxicity of hydrogen peroxide in a cell. These include transport of hydrogen peroxide away from sensitive areas and to compartments or complexes whose purpose is sequestration.
Identifier: GO:0061692
Parent terms: is a detoxification of hydrogen peroxide; is a cellular oxidant detoxification; part of cellular response to hydrogen peroxide
Aspect: biological process
Evidence codes: IEA electronic annotation

Genes annotated directly: acts upstream of or within, IEA (4):
CAT1, CD36_60860, CD36_86140, CD36_86310
